Organism: Rattus norvegicus
Source: Gene Ontology annotations
Aspect: biological process
Evidence codes: IEP expression pattern

Genes annotated directly (2):
- Igf1 (insulin-like growth factor 1): involved in, IEP PMID:15486038
- Igf1r (insulin-like growth factor 1 receptor): involved in, IEP PMID:15486038

Further genes annotated to more specific terms (40):
Acvr1, Ank2, Asz1, Bmp10, Bmp2, Bmpr2, Ccm2l, Ccn1, Cfc1, Dll4, Eng, Gata4, Gja5, Heg1, Hey2, Isl1, Mdm2, Mdm4, Mesp1, Myh6, Nkx2-5, Nog, Notch1, Notch2, Nphp3,
Nsd2, Pitx2, Prox1, Shox2, Smo, Sos1, Sox4, Tbx20, Tbx5, Tgfb2, Tnnt2, Wnt11, Wnt2, Wnt5a, Zfpm1

GO term: cardiac atrium development
The process whose specific outcome is the progression of a cardiac atrium over time, from its formation to the mature structure. A cardiac atrium receives blood from a vein and pumps it to a cardiac ventricle.
Identifier: GO:0003230
Parent terms: is a cardiac chamber development
Child terms with annotated genes: cardiac atrium morphogenesis (34); atrial septum development (23)
